Organism: Drosophila melanogaster
Source: FlyEnrichr library GO Biological Process GeneRIF
Set type: genes linked to the term through PubMed papers that mention both

Genes (15):
bnl, Delta, Egfr, exp, hh, htl, InR, Lapsyn, N, pnt, pyr, step, ths, vn, wg

Gene set: fibroblast growth factor receptor signaling pathway (GO:0008543)
